Organism: Homo sapiens
Source: ChEA3 tissue library, cervix
Content: genes co-expressed with the factor in samples of this tissue

Co-expressed genes (300):
ZMIZ2, FBRS, CDC42EP4, MAP1S, MKNK2, PRRC2A, RNPEPL1, PRR12, EPS8L2, SCAF1, TMEM79, SEPTIN9, DOT1L, NHSL3, BCL9L, STRN4, MED25, PTPN23, DCAF15, REXO1, CSNK1G2, CDC42EP1, SIPA1, SBNO2, ZNF787,
PTBP1, RAVER1, MAP3K10, SACK1H, PLEKHN1, ATG4D, PFKL, ZNF628, PNPLA2, BTBD2, CORO1B, MAP2K7, ARHGAP4, ZC3H3, HCFC1, KLF16, HDAC7, PITPNM1, BAG6, CDR2L, RAI1, BICRA, HPCAL1, CRTC2, NR2F6,
RAB11B, FBRSL1, MBD6, CYBA, AGAP3, PPP6R1, DVL1, GNA11, TNK2, RARG, OGFR, PDLIM7, GMEB2, KMT2B, CC2D1A, DNM2, ERF, MTSS2, TMEM259, LDHD, SHKBP1, ZNF282, ZNF598, TMEM132A, CORO7,
SNRNP70, DGKZ, PAK4, ABCD1, CAPN15, DUSP7, R3HDM4, RHBDF2, TNK1, EEIG1, JUP, REPIN1, ARHGDIA, GRIN2D, SLC75A1, LRCH4, FLYWCH1, FHIP2B, GORASP1, CASKIN2, SF3A2, MINK1, RAB11FIP5, ZYX, RNF44,
RARA, SAP25, ARHGAP27, MEF2D, SYMPK, MAML1, NR1H2, TRABD, PIP5K1C, PRMT2IP, TRADD, TRIM47, GIT1, TMC6, SSBP4, RASSF7, PLPPR2, AP2A1, NSMF, XAB2, ZNF687, PTOV1, FBXL19, CPTP, NIBAN2,
FAM53B, SYNGR2, HSPB1, TWF2, TEAD4, AMH, ATN1, ZNF865, EGFL7, SAMD1, NLRX1, ADAMTSL5, TRIP6, CAMSAP3, FKBP8, SH3GL1, DDA1, ARRDC2, ANO8, PCIF1, CHMP1A, ANKRD52, ARHGEF10L, ANKRD9, CIC,
PLXNB3, ACADS, ARHGAP45, TMUB1, JUND, FAAH, MIDN, SLC25A22, IRF2BP1, WBP2, GIPC1, UNK, CSK, MGAT4B, IP6K1, SAMD4B, PCGF2, B4GALT2, GUK1, GZMM, CDC34, NACC1, NRARP, PRR14, VPS37C,
RNF126, CACTIN, ABTB2, RAB35, PGAP6, GALNS, NCLN, LFNG, FGFR3, MRPL38, TSC22D4, TTLL12, CLIC3, SCYL1, SOX18, DENND4B, EVPL, PWWP2B, CEP170B, BOK, UNC119, UPF1, TYK2, STX1A, RAB40C,
ARHGEF1, PKP3, DDX54, PNKP, SHANK3, XXBAC-BPG246D15.9, RHBDF1, SLC25A39, POLD1, YIPF2, CCDC61, BAHCC1, PRKD2, BGLAP, RANBP3, ATXN7L3, NHERF1, RIN1, FOXN1, FURIN, BRAT1, DVL3, NCOR2, MRTFA, PHF1,
TRAF7, PPP1R12C, SMARCA4, LYPD3, NPRL3, METTL26, U2AF2, PIAS4, CTU1, TJAP1, HR, LY6E, BAX, SCAP, MOB2, KHSRP, MAP3K6, SH2B2, NR1D1, FAM222A, WDR18, PLD2, STXBP2, DEAF1, DMTN,
FBXW5, MPND, PLXNB2, ZNF653, CNOT3, CTDSP1, KEAP1, SPSB3, SLC2A4RG, COPE, ZNF672, CAPG, FLOT2, FBXL14, KMT5C, TESK1, LMF2, CARM1, CASZ1, ESPN, UBE2O, ST6GALNAC4, MBOAT7, ABHD8, YIF1B,
PER1, ZC3H18, UBALD1, CBX4, SETD1A, ADM5, INO80E, ZNF579, SH3BP5L, MTA1, AMN, DAZAP1, PAQR4, STARD3, ELF4, ARHGAP23, USF2, ZSWIM4, ADAT3, PKN1, PPP1R13L, B4GALT7, ARRDC1, UBXN6, SLC37A1

Transcription factor: ZBTB7B (zinc finger and BTB domain containing 7B)
